# GO0036064 cilium basal body

Organism: Homo sapiens
Source: miEAA, miRWalk GO mature

microRNAs (16):
hsa-let-7b-5p, hsa-let-7e-5p, hsa-miR-1-3p, hsa-miR-122-5p, hsa-miR-124-3p, hsa-miR-155-5p, hsa-miR-192-5p, hsa-miR-193b-3p, hsa-miR-21-5p, hsa-miR-215-5p, hsa-miR-221-3p, hsa-miR-29b-3p, hsa-miR-335-5p, hsa-miR-92a-3p, hsa-miR-93-3p, hsa-miR-99b-3p
